Organism: Canis lupus familiaris
Source: Gene Ontology annotations
Aspect: molecular function
Further genes annotated only to more specific terms: 1447
Evidence codes: IBA biological aspect of ancestor; IEA electronic annotation; ISS sequence or structural similarity

Genes annotated directly (3):
- CXCR3: enables, ISS
- PPARA: enables, IEA; ISS
- TSHR: enables, IEA; ISS

Genes annotated directly: enables, IEA (161):
A0A8I3S223, OR56A3D, OR7A74, OR51AC4, CD7, IGF2R, OR51L5, TGFBR2, GRIA1, TLR4, P2RY6, AGER, LOC119864931, PLXNA3, ROR1, P2RY1, STRA6, OGFRL1, FPR2, OR51R1, ANTXR1, A0A8I3PAJ1, OR56A3C, GFRA4, OR7A54,
TIGIT, OR51A18, TNFRSF17, GRIK5, NRP2, ATP6AP2, OR56B2C, OR51AB4, A0A8I3S4M5, OR51P1, OR51K2, OR51H2, JMJD6, GRIN2C, GRIK4, OR51T1, A0A8I3PJK6, ANTXR2, LOC119864887, EDIL3, FSHR, F5, OR7E154, OR51E2, ITGB1,
P2RY2, OR51C1, OR56A4, EPHB2, OR51G2, PLXNA4, PRTG, OR1AF1, TREM2, LOC119864893, NLRP6, OR51H5, SUCNR1, OR7G7, NOTCH3, PAQR8, P2RY11, OR7G14, OR51V21, OR51A6, GRIA2, OR51S1, OR51V1B, GRID1, AMFR,
OR51B4, OR51H1, OR7G5, OR7G8, OR52I1, PEAR1, TNFRSF19, A0A8I3NXB1, OR51A25, GRIK1, LOC485259, TEK, OR51A8, FZD4, GRIN2D, A0A8I3N3H9, PAQR4, OR56B1, TLR5, PRNP, TNFRSF13C, LEPR, GRIN2A, ANTXRL, OR51A4,
OR51AI5, MFGE8, OGFR, OR7A64, A0A8I3P9X9, GRIN3B, IL10RB, OR51K1, KLHL12, OR51F1, PROCR, OR51B9, PAQR7, CHRM3, NOTCH2, OR51L4, IGSF8, ERBB3, NOTCH1, OR56A1, OR51B18, P2RX7, AVPR2, PAQR5, PAQR3,
CD36, GRIN3A, LOC102151424, ICOS, THBD, A0A8I3PG08, OR56B2D, OR51M1, PPARD, OR56B6, LYVE1, OR56B2, EDAR, NPR3, OR51L1, OR56A1B, GRIA3, GRIK2, CYSLTR2, CYSLTR1, GRIK3, ROBO4, GRID2, NRP1, GFRA2,
A0A8I3PCR6, ATRN, LOC119864882, LRTM1, CD40, A0A8I3N151, OR1I1, GRIA4, OR1E1, GRIN2B, RS1

Genes annotated directly: enables, IBA (42):
- VASN (vasorin)
- TRIL (TLR4 interactor with leucine rich repeats)
- LINGO4 (leucine rich repeat and Ig domain containing 4)
- ITGAV (integrin subunit alpha V)
- LINGO2 (leucine rich repeat and Ig domain containing 2)
- LRRC24 (leucine rich repeat containing 24)
- LRIG3 (leucine rich repeats and immunoglobulin like domains 3)
- NYX (nyctalopin)
- LRIG1 (leucine rich repeats and immunoglobulin like domains 1)
- LRRC17 (leucine rich repeat containing 17)
- LRRC3C (leucine rich repeat containing 3C)
- LRRC3B (leucine rich repeat containing 3B)
- LRRTM3 (leucine rich repeat transmembrane neuronal 3)
- ITGA8 (integrin subunit alpha 8)
- SLAMF9 (SLAM family member 9)
- ITGA2B (integrin subunit alpha 2b)
- ITGA3 (integrin subunit alpha 3)
- LRRC15 (leucine rich repeat containing 15)
- ITGA4 (integrin subunit alpha 4)
- KLRA1
- LRRN1 (leucine rich repeat neuronal 1)
- ELFN2 (extracellular leucine rich repeat and fibronectin type III domain containing 2)
- ITGAL (integrin subunit alpha L)
- LRRTM1 (leucine rich repeat transmembrane neuronal 1)
- CPN2 (carboxypeptidase N subunit 2)
- LY9 (lymphocyte antigen 9)
- LRRN3 (leucine rich repeat neuronal 3)
- LOC100682670 (uncharacterized LOC100682670)
- SLAMF7 (SLAM family member 7)
- A0A8I3S0D9
- CD2 (CD2 molecule)
- ITGA9 (integrin subunit alpha 9)
- ITGA10 (integrin subunit alpha 10)
- CHAD (chondroadherin)
- A0A8I3P160
- ITGAM (integrin subunit alpha M)
- ITGAE (integrin subunit alpha E)
- ITGA2 (integrin subunit alpha 2)
- TNFRSF13B
- ITGA11 (integrin subunit alpha 11)
- LRRC38 (leucine rich repeat containing 38)
- ITGA7 (integrin subunit alpha 7)

Genes annotated directly: enables, IBA; IEA (31):
A0A8I3MHS7, A0A8I3N5K8, A0A8I3NMD0, ADIPOR2, AMOT, CD180, CD93, DCBLD1, DCBLD2, F8, ITGA5, IZUMO1R, KLRB1, KLRK1, LOC476816, LOC488130, LOC609612, LRRC19, OXGR1, PAQR6, PAQR9, RTBDN, RTN4RL1, RTN4RL2, SIGMAR1,
SLAMF8, TLR1, TLR2, TLR3, TREML2, TREML7

Genes annotated directly: enables, IEA; IBA (9):
GFRAL, A0A8I3S791, BTLA, A0A8I3Q1J0, PVRIG, GFRA1, GRIN1, TNFRSF9, SLAMF1

GO term: signaling receptor activity
Receiving a signal and transmitting it in the cell to initiate a change in cell activity. A signal is a physical entity or change in state that is used to transfer information in order to trigger a response.
Identifier: GO:0038023
Synonyms: receptor activity involved in signal transduction; signalling receptor activity
Parent terms: is a molecular transducer activity
Child terms with annotated genes: peptide receptor activity (112); nuclear receptor activity (57); transmembrane signaling receptor activity (1477); cell adhesion receptor activity (3); neurotrophin receptor activity (3); photoreceptor activity (10); coreceptor activity (38); protein-hormone receptor activity (18); neurotransmitter receptor activity (94); pattern recognition receptor activity (31); corticotropin-releasing hormone receptor activity (2); thrombospondin receptor activity (4); immune receptor activity (129)
